Organism: Homo sapiens
Source: DGIdb

Targets (9):
- PPARA (peroxisome proliferator activated receptor alpha): TALC
- PTGDR (prostaglandin D2 receptor): agonist; GuideToPharmacology
- PTGER1 (prostaglandin E receptor 1): agonist; GuideToPharmacology, TEND, TdgClinicalTrial
- PTGER2 (prostaglandin E receptor 2): agonist; GuideToPharmacology, TTD
- PTGER3 (prostaglandin E receptor 3): agonist; GuideToPharmacology
- PTGER4 (prostaglandin E receptor 4): agonist; GuideToPharmacology
- PTGFR (prostaglandin F receptor): agonist; GuideToPharmacology
- PTGIR (prostaglandin I2 receptor): agonist; ChEMBL, GuideToPharmacology, TEND, TdgClinicalTrial
- TBXA2R (thromboxane A2 receptor): agonist; GuideToPharmacology

Compound: ILOPROST
